Organism: Homo sapiens
Source: Enrichr library Rare Diseases AutoRIF ARCHS4 Predictions
Set type: genes associated with a disease
Resource: https://amp.pharm.mssm.edu/geneshot/

Genes (200):
IRF6, FERMT1, ALOXE3, DUOXA1, ATP2A2, CERS3, KRT16, GJB5, MYO5B, TJP1, NECTIN1, TRIM29, LCE2D, ANXA8L1, RCC2, LCE2C, STRN, KLK5, PKP1, SDC1, KRT5, CSTA, KPLCE, STK24, KRT6A,
CALML3, CAST, IVL, KRT17, RAD23B, LGALS7B, TP63, CAPN1, ESRP1, BNC1, EVPL, S100A14, KRT6B, COL17A1, SERPINB12, MINK1, ESRP2, GJB3, KIF1C, B4GALNT3, PGLYRP4, ALS2CL, ITPKC, TENT5B, FLNB,
PTPRU, LY6G6C, KLK7, PNLIPRP3, AQP3, LAMP1, GRHL2, FLG, TM9SF3, CD2AP, POF1B, KRT75, ZNF750, MYH14, KRT1, ITPR3, MAP7, GPR87, CLCA2, GJA1, DSP, LCE1C, A2ML1, PTHLH, GALNT3,
LAMA3, PGLYRP3, NFE2L1, ITGA6, C1orf116, AHNAK2, ADAM15, PERP, ELMO3, CDC42BPB, NOP9, DSC3, TMEM63B, SLC7A1, BPIFC, LSR, TJP2, PKP3, KIF13A, LAMC2, JAG2, IL20RB, CAPNS2, LAD1, CBLC,
EIF4G1, FGFBP1, KIAA1671, DMKN, MST1R, ARHGEF16, DSC2, KRT6C, PLCB3, KRTDAP, WFDC5, EPS8L2, SACK1H, ABCA12, RARG, SACK1B, CEP170B, MAL2, ARHGEF5, TMBIM1, FHIP1A, PTPRF, TNS4, ZDHHC5, BAIAP2L1,
SERPINB13, CD9, SPINT1, KRT14, MICALL1, CDSN, FAT2, NCCRP1, FLG2, RAB25, SPINK5, SCEL, SACK1G, CRYBG2, NHSL3, PPL, TGM1, SEMA3F, CWH43, SH3RF2, LCE2B, SERINC2, GRHL3, PCDH1, PLA2G4F,
CNOT12, HAS3, MFN2, KRT77, CDH1, GJB4, CTNNA1, KRT15, ITGB6, JUP, LORICRIN, NECTIN4, CDH3, SBSN, GJB2, CALML5, LYPD3, ADGRF4, KLF5, LGALS7, SPRR1B, ANXA8, LARGE2, LCE6A, PRSS8,
EHF, MAP3K6, MLEC, ETF1, AP1M2, IPO7, LAMB3, CLDN1, TACSTD2, GJB6, HDGF, ST14, ARHGEF34P, IFFO2, CTNND1, SERPINB5, CDC42BPG, TINAGL1, SNX33, HR, EIF3A, DSC1, NDRG1, F11R, SFN

Gene list: Pemphigus and fogo selvagem
